Organism: Sus scrofa
Source: Gene Ontology annotations
Aspect: cellular component
Evidence codes: IBA biological aspect of ancestor; IEA electronic annotation

Genes annotated directly: part of, IBA; IEA (6):
COL4A3, COL4A1, COL4A6, COL4A4, COL4A5, COL4A2

GO term: collagen type IV trimer
A collagen heterotrimer containing type IV alpha chains; [alpha1(IV)]2alpha2(IV) trimers are commonly observed, although more type IV alpha chains exist and may be present in type IV trimers; type IV collagen triple helices associate to form 3 dimensional nets within basement membranes.
Identifier: GO:0005587
Parent terms: is a network-forming collagen trimer; part of chicken-wire-like collagen network
